prospore membrane leading edge
Saccharomyces cerevisiae S288C, Gene Ontology annotations

The region of the prospore membrane that extends to surround the spore nucleus; coated with specific proteins that are thought to play a role in prospore membrane organization.

Identifier: GO:0070056
Synonyms: forespore membrane leading edge
Parent terms: is a membrane; part of prospore membrane
Aspect: cellular component
Evidence codes: HDA high-throughput direct assay; IDA direct assay

Genes annotated directly (5):
- ADY3 (Ady3p): located in, IDA PMID:11742972; IDA PMID:11973299; HDA PMID:24390141
- IRC10 (Irc10p): located in, HDA PMID:24390141
- DON1 (Don1p): located in, IDA PMID:10899120
- SMK1 (mitogen-activated protein kinase SMK1): located in, IDA PMID:33466572
- SSP1 (Ssp1p): located in, IDA PMID:11742972; HDA PMID:24390141
